# ZNF730 (zinc finger protein 730)

Organism: Homo sapiens
Source: ChEA3 tissue library, retina
Content: genes co-expressed with the factor in samples of this tissue

Co-expressed genes (300):
SNX6P1, BNIP3P27, ATAD5, RP11-369G6.2, RP11-420K14.6, ZNF682, BLM, ZNF257, LRRC37A4P, ZNF833P, ZNF887P, BNIP3P17, ZNF69, TOP2A, IGF2BP1, RP11-15H20.8, DCC, ZNF43, MSH6, ZNF738, RP11-420K14.2, KCNT2, FANCL, FRG1, HELLS,
ZNF98, UBE2Q2P2, RP13-347D8.1, BRIP1, MYH10, RP11-408E1.1, ZNF849P, SRSF1, IGDCC3, LBR, RP11-28P17.3, RP11-147K6.2, ZNF443, TRIM34, ZNF286A, RP3-406A7.1, RPL34P33, CTC-325H20.7, ZNF280C, RPL7P5, WDFY2, VN1R76P, ARL6IP1P1, CYCSP48, AC068137.13,
CENPF, XTBD1P1, IPO9, COX5BP1, SCML2, RP11-759L5.2, DHX57, ZNF708, RAC1P9, SNRPGP8, RPS4XP17, ATP5MC2P1, RP11-313E4.1, AC011155.1, RP13-75G22.1, ZNF729, LIG3, INSM2, HNRNPU, RP11-347C18.1, GAPDHP54, MIB1, SMAD4, RPS15AP9, CDCA7,
ZNF551, RPS17P11, ZNF559-ZNF177, DEK, ARL2BPP2, THOC1, RBM41, RPS23P7, CHRFAM7A, RP11-543E8.2, RPL36AP6, AKAP13, RP5-1050K3.3, AC092170.1, RPSAP28, ZNF723, PGAM1P2, ZIM2, ALDH7A1P3, RP6-29D12.3, TMEM97, AC006445.6, RP4-580O19.2, RPS15AP25, RP11-329A14.2,
ZNF492, RP11-304C16.2, ZNF207, NASP, MTND4LP21, RP11-204K16.1, TNPO1P2, ZNF878, RP5-837J1.1, CCNQP2, SRSF10, AC114755.4, RNF138, ATP5F1BP1, RP11-166J22.1, TUBB4BP7, RP11-129H15.4, VDAC1P10, TPH1, BNIP3P26, CCNJ, SPATA31E1, KIAA1586, SLC25A5P8, KIF15,
BRWD1P1, AP1B1P2, EYA2, TFF1, OR4D5, RP11-451J24.1, CDC7, AC099535.4, BNIP3P16, ZNF680P1, SPRR2F, LMNB1, RP11-1180F24.3, OR6M3P, C2orf69P1, ONECUT2, MCM6, NFYA, CTD-3018O17.6, RP3-352A20.1, TCF12, NF1P3, AC108039.1, RP11-538P18.1, ATP5PBP7,
PAXBP1, C1DP2, PDE7A, AC079305.5, BRI3BPP1, CTB-23I7.2, USP49, ZNF726, RP11-249C24.12, RP11-315D16.2, GOLGA6L9, ASS1P6, RP11-305L7.5, FANCI, EZH2, HIC2, CCNQP3, RP11-304C16.3, H3-3A, MEX3B, ZNF85, ZNF676, ZNF260, MSH2, XPO1,
LHX8, SPAST, USP3, RPL21P6, ENO1P2, TET3, RP11-352B15.5, CPAP, ZNF714, KCNS2, OR10G9, RP11-438F14.10, CCP110, MCM3, CEP170, RPL19P14, PPEF1, RP11-382A20.3, RP11-255H23.2, ATL2, RP11-76H14.5, MBTD1, LIPI, PBRM1, ZFYVE9P1,
KLHL23, NOL4, ZNF781, POTEJ, COCH, TBCAP1, ZNF711, MIS18BP1, RP11-672L10.5, BIRC8, RP11-488L18.4, RP11-420K14.3, FBXO5, MYEF2, PUM2, RP11-301G21.1, HDAC2, GCFC2, TPRX1, RP6-218J18.2, RP11-524L6.2, ZNF594, ZIK1, RP11-152F13.13, CENPV,
RP11-571E6.1, ZNF528, SUZ12P1, RBMX, RP11-59O2.1, SOX11, LCOR, SMC1A, TAF1B, ZNF559, SPIN4, RMI2, ZNF154, XPO5, AC104389.31, ARHGAP19, ZNF254, RP4-803A2.1, HDX, DDX52, RP11-392C20.1, RAD23BP2, SLC7A3, UBTD2, FBXO11,
INTS7, NUP153, MSI2, BNIP3P40, CPSF3, BNIP3P29, TOMM20P2, NVL, NUP62CL, ERI2, UBBP1, BCL11A, RFC4, MTF2, BNIP3P24, TMEM225, AMY1A, ATG16L2, RP1-146I3.1, TOPBP1, KNL1, RPS8P3, BRCA2, NUSAP1, SFPQ,
GMNN, C18orf54, RP11-967K21.2, KB-1205A7.1, CEP78, GAPDHP51, OR13H1, NUP160, RP6-24A23.6, ITGB3BP, ZSCAN12, DHX9, MSANTD3-TMEFF1, TP53BP1, MCM8, PRP4K, DPY19L3, KNTC1, CALM2, BICD1, RP11-315O8.1, YPEL1, WDR76, TGFBR1, RP11-481K9.4
